# Phospholipase A and acyltransferase family (PLAAT)

Organism: Homo sapiens
Source: HGNC gene groups

References: PMID:26503625, PMID:21880860.

Members (5):
- PLAAT1 (phospholipase A and acyltransferase 1)
- PLAAT2 (phospholipase A and acyltransferase 2)
- PLAAT3 (phospholipase A and acyltransferase 3)
- PLAAT4 (phospholipase A and acyltransferase 4)
- PLAAT5 (phospholipase A and acyltransferase 5)

Identifier: HGNC group 1227
Parent terms: subgroup of LRAT domain containing
